Organism: Mus musculus
Source: miEAA, NPInter mature

microRNAs (4):
mmu-miR-150-3p mmu-miR-3099-3p mmu-miR-1933-3p mmu-miR-669d-5p

microRNA set: Eaf1
